Phenotype: stress resistance: decreased (zinc dichloride) (part 1 of 2)
Species: Saccharomyces cerevisiae S288C
Database: Saccharomyces Genome Database phenotype annotations
Parent terms: is a stress resistance: decreased

Genes whose perturbation gives this phenotype (432):
- VAM3: null, homozygous diploid, competitive growth, zinc deficiency PMID:22685415
- CDC73 (Cdc73p): null, homozygous diploid, competitive growth, zinc deficiency PMID:22685415
- ERV29: null, homozygous diploid, competitive growth, zinc deficiency PMID:22685415
- PEX13: null, homozygous diploid, competitive growth, zinc deficiency PMID:22685415
- PAC11: null, homozygous diploid, competitive growth, zinc deficiency PMID:22685415
- RRT12: null, homozygous diploid, competitive growth, zinc deficiency PMID:22685415
- YML034C-A: null, homozygous diploid, competitive growth, zinc deficiency PMID:22685415
- PUF3: null, homozygous diploid, competitive growth, zinc deficiency PMID:22685415
- PSY2: null, homozygous diploid, competitive growth, zinc deficiency PMID:22685415
- LMO1: null, homozygous diploid, competitive growth, zinc deficiency PMID:22685415
- CLN3 (cyclin CLN3): null, homozygous diploid, competitive growth, zinc deficiency PMID:22685415
- YKR040C: null, homozygous diploid, competitive growth, zinc deficiency PMID:22685415
- HDA3: null, homozygous diploid, competitive growth, zinc deficiency PMID:22685415
- PEX8: null, homozygous diploid, competitive growth, zinc deficiency PMID:22685415
- SXM1: null, homozygous diploid, competitive growth, zinc deficiency PMID:22685415
- BER1 (Ber1p): null, homozygous diploid, competitive growth, zinc deficiency PMID:22685415
- MNL1: null, homozygous diploid, competitive growth, zinc deficiency PMID:22685415
- LDB16: null, homozygous diploid, competitive growth, zinc deficiency PMID:22685415
- KAR9: null, homozygous diploid, competitive growth, zinc deficiency PMID:22685415
- ESC2: null, homozygous diploid, competitive growth, zinc deficiency PMID:22685415
- YOR008C-A: null, homozygous diploid, competitive growth, zinc deficiency PMID:22685415
- ASF1: null, homozygous diploid, competitive growth, zinc deficiency PMID:22685415
- LDB19: null, homozygous diploid, competitive growth, zinc deficiency PMID:22685415
- YDR290W: null, homozygous diploid, competitive growth, zinc deficiency PMID:22685415
- YNL170W: null, homozygous diploid, competitive growth, zinc deficiency PMID:22685415
- ERP4: null, homozygous diploid, competitive growth, zinc deficiency PMID:22685415
- TIF4632 (translation initiation factor eIF4G): null, homozygous diploid, competitive growth, zinc deficiency PMID:22685415
- TRM11: null, homozygous diploid, competitive growth, zinc deficiency PMID:22685415
- RAD10: null, homozygous diploid, competitive growth, zinc deficiency PMID:22685415
- SHM2: null, homozygous diploid, competitive growth, zinc deficiency PMID:22685415
- PEP3: null, homozygous diploid, competitive growth, zinc deficiency PMID:22685415
- ROX1 (Rox1p): null, homozygous diploid, competitive growth, zinc deficiency PMID:22685415
- SHM1: null, homozygous diploid, competitive growth, zinc deficiency PMID:22685415
- VPS74: null, homozygous diploid, competitive growth, zinc deficiency PMID:22685415
- AGE2: null, homozygous diploid, competitive growth, zinc deficiency PMID:22685415
- IRE1: null, homozygous diploid, competitive growth, zinc deficiency PMID:22685415
- YPL261C: null, homozygous diploid, competitive growth, zinc deficiency PMID:22685415
- ARG7: null, homozygous diploid, competitive growth, zinc deficiency PMID:22685415
- SOP4: null, homozygous diploid, competitive growth, zinc deficiency PMID:22685415
- IRA2: null, homozygous diploid, competitive growth, zinc deficiency PMID:22685415
- MNN2: null, homozygous diploid, competitive growth, zinc deficiency PMID:22685415
- NAB6: null, homozygous diploid, competitive growth, zinc deficiency PMID:22685415
- ECT1: null, homozygous diploid, competitive growth, zinc deficiency PMID:22685415
- VPS17: null, homozygous diploid, competitive growth, zinc deficiency PMID:22685415
- ERV25: null, homozygous diploid, competitive growth, zinc deficiency PMID:22685415
- VPS52: null, homozygous diploid, competitive growth, zinc deficiency PMID:22685415
- SLI15: null, homozygous diploid, competitive growth, zinc deficiency PMID:22685415
- VPS5: null, homozygous diploid, competitive growth, zinc deficiency PMID:22685415
- BRE1: null, homozygous diploid, competitive growth, zinc deficiency PMID:22685415
- YBL083C: null, homozygous diploid, competitive growth, zinc deficiency PMID:22685415
- RTF1: null, homozygous diploid, competitive growth, zinc deficiency PMID:22685415
- MCX1: null, homozygous diploid, competitive growth, zinc deficiency PMID:22685415
- YOL036W: null, homozygous diploid, competitive growth, zinc deficiency PMID:22685415
- SHE10: null, homozygous diploid, competitive growth, zinc deficiency PMID:22685415
- ADH4: null, homozygous diploid, competitive growth, zinc deficiency PMID:22685415
- DIE2: null, homozygous diploid, competitive growth, zinc deficiency PMID:22685415
- RRM3: null, homozygous diploid, competitive growth, zinc deficiency PMID:22685415
- RAD52: null, homozygous diploid, competitive growth, zinc deficiency PMID:22685415
- ANR2: null, homozygous diploid, competitive growth, zinc deficiency PMID:22685415
- SET3 (histone-binding protein SET3): null, homozygous diploid, competitive growth, zinc deficiency PMID:22685415
- YKL063C: null, homozygous diploid, competitive growth, zinc deficiency PMID:22685415
- YGK3: null, homozygous diploid, competitive growth, zinc deficiency PMID:22685415
- PUB1: null, homozygous diploid, competitive growth, zinc deficiency PMID:22685415
- SRB8: null, homozygous diploid, competitive growth, zinc deficiency PMID:22685415
- ERD1: null, homozygous diploid, competitive growth, zinc deficiency PMID:22685415
- YDR426C: null, homozygous diploid, competitive growth, zinc deficiency PMID:22685415
- ALG6: null, homozygous diploid, competitive growth, zinc deficiency PMID:22685415
- SOK2: null, homozygous diploid, competitive growth, zinc deficiency PMID:22685415
- YCR087C-A: null, homozygous diploid, competitive growth, zinc deficiency PMID:22685415
- CCH1: null, homozygous diploid, competitive growth, zinc deficiency PMID:22685415
- YNL324W: null, homozygous diploid, competitive growth, zinc deficiency PMID:22685415
- SFL1: null, homozygous diploid, competitive growth, zinc deficiency PMID:22685415
- DDE1: null, homozygous diploid, competitive growth, zinc deficiency PMID:22685415
- DPL1: null, homozygous diploid, competitive growth, zinc deficiency PMID:22685415
- VPS35 (retromer subunit VPS35): null, homozygous diploid, competitive growth, zinc deficiency PMID:22685415
- ATG27: null, homozygous diploid, competitive growth, zinc deficiency PMID:22685415
- SRF1: null, homozygous diploid, competitive growth, zinc deficiency PMID:22685415
- ATG8: null, homozygous diploid, competitive growth, zinc deficiency PMID:22685415
- ECM30: null, homozygous diploid, competitive growth, zinc deficiency PMID:22685415
- APN1: null, homozygous diploid, competitive growth, zinc deficiency PMID:22685415
- COG8: null, homozygous diploid, competitive growth, zinc deficiency PMID:22685415
- STB3: null, homozygous diploid, competitive growth, zinc deficiency PMID:22685415
- CEX1: null, homozygous diploid, competitive growth, zinc deficiency PMID:22685415
- SPT3: null, homozygous diploid, competitive growth, zinc deficiency PMID:22685415
- YJL211C: null, homozygous diploid, competitive growth, zinc deficiency PMID:22685415
- PEX14: null, homozygous diploid, competitive growth, zinc deficiency PMID:22685415
- MTC4: null, homozygous diploid, competitive growth, zinc deficiency PMID:22685415
- DYN2: null, homozygous diploid, competitive growth, zinc deficiency PMID:22685415
- JEM1: null, homozygous diploid, competitive growth, zinc deficiency PMID:22685415
- YPR064W: null, homozygous diploid, competitive growth, zinc deficiency PMID:22685415
- HOC1: null, homozygous diploid, competitive growth, zinc deficiency PMID:22685415
- SIN4 (Sin4p): null, homozygous diploid, competitive growth, zinc deficiency PMID:22685415
- SNF6: null, homozygous diploid, competitive growth, zinc deficiency PMID:22685415
- VAM7: null, homozygous diploid, competitive growth, zinc deficiency PMID:22685415
- HDA2 (Hda2p): null, homozygous diploid, competitive growth, zinc deficiency PMID:22685415
- YKR032W: null, homozygous diploid, competitive growth, zinc deficiency PMID:22685415
- IRC21: null, homozygous diploid, competitive growth, zinc deficiency PMID:22685415
- VPS60: null, homozygous diploid, competitive growth, zinc deficiency PMID:22685415
- RVS167: null, homozygous diploid, competitive growth, zinc deficiency PMID:22685415
- YDL118W: null, homozygous diploid, competitive growth, zinc deficiency PMID:22685415
- PDR17 (phosphatidylinositol transporter): null, homozygous diploid, competitive growth, zinc deficiency PMID:22685415
- NUP2: null, homozygous diploid, competitive growth, zinc deficiency PMID:22685415
- SUC2: null, homozygous diploid, competitive growth, zinc deficiency PMID:22685415
- ERV14: null, homozygous diploid, competitive growth, zinc deficiency PMID:22685415
- PTC3: null, homozygous diploid, competitive growth, zinc deficiency PMID:22685415
- YAP3: null, homozygous diploid, competitive growth, zinc deficiency PMID:22685415
- LEM3: null, homozygous diploid, competitive growth, zinc deficiency PMID:22685415
- PEP8 (retromer subunit PEP8): null, homozygous diploid, competitive growth, zinc deficiency PMID:22685415
- YLR434C: null, homozygous diploid, competitive growth, zinc deficiency PMID:22685415
- PCL6: null, homozygous diploid, competitive growth, zinc deficiency PMID:22685415
- ATG41: null, homozygous diploid, competitive growth, zinc deficiency PMID:22685415
- APM3: null, homozygous diploid, competitive growth, zinc deficiency PMID:22685415
- TUS1: null, homozygous diploid, competitive growth, zinc deficiency PMID:22685415
- VPS29: null, homozygous diploid, competitive growth, zinc deficiency PMID:22685415
- ARD1: null, homozygous diploid, competitive growth, zinc deficiency PMID:22685415
- YKU80: null, homozygous diploid, competitive growth, zinc deficiency PMID:22685415
- HFI1: null, homozygous diploid, competitive growth, zinc deficiency PMID:22685415
- MSN1: null, homozygous diploid, competitive growth, zinc deficiency PMID:22685415
- SAP30: null, homozygous diploid, competitive growth, zinc deficiency PMID:22685415
- ALG5: null, homozygous diploid, competitive growth, zinc deficiency PMID:22685415
- TRS85: null, homozygous diploid, competitive growth, zinc deficiency PMID:22685415
- STV1: null, homozygous diploid, competitive growth, zinc deficiency PMID:22685415
- TUL1: null, homozygous diploid, competitive growth, zinc deficiency PMID:22685415
- PEX10: null, homozygous diploid, competitive growth, zinc deficiency PMID:22685415
- IDS2: null, homozygous diploid, competitive growth, zinc deficiency PMID:22685415
- MKS1: null, homozygous diploid, competitive growth, zinc deficiency PMID:22685415
- SEI1: null, homozygous diploid, competitive growth, zinc deficiency PMID:22685415
- MET22: null, homozygous diploid, competitive growth, zinc deficiency PMID:22685415
- BUR2: null, homozygous diploid, competitive growth, zinc deficiency PMID:22685415
- ROT2: null, homozygous diploid, competitive growth, zinc deficiency PMID:22685415
- ALG8: null, homozygous diploid, competitive growth, zinc deficiency PMID:22685415
- SCJ1: null, homozygous diploid, competitive growth, zinc deficiency PMID:22685415
- SKT5: null, homozygous diploid, competitive growth, zinc deficiency PMID:22685415
- NKP2: null, homozygous diploid, competitive growth, zinc deficiency PMID:22685415
- PAP2: null, homozygous diploid, competitive growth, zinc deficiency PMID:22685415
- PAL1: null, homozygous diploid, competitive growth, zinc deficiency PMID:22685415
- DID2: null, homozygous diploid, competitive growth, zinc deficiency PMID:22685415
- YJR142W: null, homozygous diploid, competitive growth, zinc deficiency PMID:22685415
- YOL035C: null, homozygous diploid, competitive growth, zinc deficiency PMID:22685415
- CCZ1 (Ccz1p): null, homozygous diploid, competitive growth, zinc deficiency PMID:22685415
- DSK2: null, homozygous diploid, competitive growth, zinc deficiency PMID:22685415
- DEF1: null, homozygous diploid, competitive growth, zinc deficiency PMID:22685415
- BUL1: null, homozygous diploid, competitive growth, zinc deficiency PMID:22685415
- YIM1: null, homozygous diploid, competitive growth, zinc deficiency PMID:22685415
- JNM1: null, homozygous diploid, competitive growth, zinc deficiency PMID:22685415
- NUM1: null, homozygous diploid, competitive growth, zinc deficiency PMID:22685415
- SPT4: null, homozygous diploid, competitive growth, zinc deficiency PMID:22685415
- YFL032W: null, homozygous diploid, competitive growth, zinc deficiency PMID:22685415
- MRX15: null, homozygous diploid, competitive growth, zinc deficiency PMID:22685415
- MIT1: null, homozygous diploid, competitive growth, zinc deficiency PMID:22685415
- VPS69: null, homozygous diploid, competitive growth, zinc deficiency PMID:22685415
- YBR027C: null, homozygous diploid, competitive growth, zinc deficiency PMID:22685415
- MON1: null, homozygous diploid, competitive growth, zinc deficiency PMID:22685415
- NUP188: null, homozygous diploid, competitive growth, zinc deficiency PMID:22685415
- GDA1: null, homozygous diploid, competitive growth, zinc deficiency PMID:22685415
- HTA1: null, homozygous diploid, competitive growth, zinc deficiency PMID:22685415
- VID22: null, homozygous diploid, competitive growth, zinc deficiency PMID:22685415
- CHS7: null, homozygous diploid, competitive growth, zinc deficiency PMID:22685415
- NRG1: null, homozygous diploid, competitive growth, zinc deficiency PMID:22685415
- ALG12: null, homozygous diploid, competitive growth, zinc deficiency PMID:22685415
- SNT1: null, homozygous diploid, competitive growth, zinc deficiency PMID:22685415
- PEX4: null, homozygous diploid, competitive growth, zinc deficiency PMID:22685415
- OST5: null, homozygous diploid, competitive growth, zinc deficiency PMID:22685415
- SQS1: null, homozygous diploid, competitive growth, zinc deficiency PMID:22685415
- MAL11: null, homozygous diploid, competitive growth, zinc deficiency PMID:22685415
- SWI4: null, homozygous diploid, competitive growth, zinc deficiency PMID:22685415
- RPL40A: null, homozygous diploid, competitive growth, zinc deficiency PMID:22685415
- STE24: null, homozygous diploid, competitive growth, zinc deficiency PMID:22685415
- RPL9B: null, homozygous diploid, competitive growth, zinc deficiency PMID:22685415
- VPS38: null, homozygous diploid, competitive growth, zinc deficiency PMID:22685415
- UTH1: null, homozygous diploid, competitive growth, zinc deficiency PMID:22685415
- HAC1 (transcription factor HAC1): null, homozygous diploid, competitive growth, zinc deficiency PMID:22685415
- ARN1: null, homozygous diploid, competitive growth, zinc deficiency PMID:22685415
- UBP15: null, homozygous diploid, competitive growth, zinc deficiency PMID:22685415
- UBR1: null, homozygous diploid, competitive growth, zinc deficiency PMID:22685415
- ZRG17: null, homozygous diploid, competitive growth, zinc deficiency PMID:22685415
- ATG12: null, homozygous diploid, competitive growth, zinc deficiency PMID:22685415
- ADP1 (putative ATP-dependent permease ADP1): null, homozygous diploid, competitive growth, zinc deficiency PMID:22685415
- DAL82: null, homozygous diploid, competitive growth, zinc deficiency PMID:22685415
- YCK1: null, homozygous diploid, competitive growth, zinc deficiency PMID:22685415
- YGL152C: null, homozygous diploid, competitive growth, zinc deficiency PMID:22685415
- SNX41: null, homozygous diploid, competitive growth, zinc deficiency PMID:22685415
- YDR455C: null, homozygous diploid, competitive growth, zinc deficiency PMID:22685415
- YND1: null, homozygous diploid, competitive growth, zinc deficiency PMID:22685415
- COG6: null, homozygous diploid, competitive growth, zinc deficiency PMID:22685415
- AIT1: null, homozygous diploid, competitive growth, zinc deficiency PMID:22685415
- NPR1: null, homozygous diploid, competitive growth, zinc deficiency PMID:22685415
- VIK1: null, homozygous diploid, competitive growth, zinc deficiency PMID:22685415
- TMA108: null, homozygous diploid, competitive growth, zinc deficiency PMID:22685415
- DPB3: null, homozygous diploid, competitive growth, zinc deficiency PMID:22685415
- GPB1: null, homozygous diploid, competitive growth, zinc deficiency PMID:22685415
- VPS53: null, homozygous diploid, competitive growth, zinc deficiency PMID:22685415
- FIG4: null, homozygous diploid, competitive growth, zinc deficiency PMID:22685415
- PSY4: null, homozygous diploid, competitive growth, zinc deficiency PMID:22685415
- SIF2: null, homozygous diploid, competitive growth, zinc deficiency PMID:22685415
- SPC2: null, homozygous diploid, competitive growth, zinc deficiency PMID:22685415
- ARP1: null, homozygous diploid, competitive growth, zinc deficiency PMID:22685415
- YKR041W: null, homozygous diploid, competitive growth, zinc deficiency PMID:22685415
- YTA7: null, homozygous diploid, competitive growth, zinc deficiency PMID:22685415
- HOS4: null, homozygous diploid, competitive growth, zinc deficiency PMID:22685415
- HHF1: null, homozygous diploid, competitive growth, zinc deficiency PMID:22685415
- SGS1: null, homozygous diploid, competitive growth, zinc deficiency PMID:22685415
- SNG1: null, homozygous diploid, competitive growth, zinc deficiency PMID:22685415
- ELO2 (fatty acid elongase ELO2): null, homozygous diploid, competitive growth, zinc deficiency PMID:22685415
- UBI4: null, homozygous diploid, competitive growth, zinc deficiency PMID:22685415
- SOK1: null, homozygous diploid, competitive growth, zinc deficiency PMID:22685415
- CAB2: null, homozygous diploid, competitive growth, zinc deficiency PMID:22685415
- CNA1: null, homozygous diploid, competitive growth, zinc deficiency PMID:22685415
- GCS1: null, homozygous diploid, competitive growth, zinc deficiency PMID:22685415
- BRE5: null, homozygous diploid, competitive growth, zinc deficiency PMID:22685415
- PEX6: null, homozygous diploid, competitive growth, zinc deficiency PMID:22685415
- SVP26: null, homozygous diploid, competitive growth, zinc deficiency PMID:22685415
- PUF6: null, homozygous diploid, competitive growth, zinc deficiency PMID:22685415
- PEX1: null, homozygous diploid, competitive growth, zinc deficiency PMID:22685415
- YGR064W: null, homozygous diploid, competitive growth, zinc deficiency PMID:22685415
- YCR087W: null, homozygous diploid, competitive growth, zinc deficiency PMID:22685415
- REG1: null, homozygous diploid, competitive growth, zinc deficiency PMID:22685415
- ACE2: null, homozygous diploid, competitive growth, zinc deficiency PMID:22685415
